anterograde axonal transport
Caenorhabditis elegans, Gene Ontology annotations

The directed movement of organelles or molecules along microtubules from the cell body toward the cell periphery in nerve cell axons.

Identifier: GO:0008089
Synonyms: anterograde axon cargo transport
Parent terms: is a axonal transport
Child terms with annotated genes: anterograde synaptic vesicle transport (3); anterograde axonal transport of mitochondrion (1); anterograde axonal protein transport (1); anterograde neuronal dense core vesicle transport (3)
Aspect: biological process
Evidence codes: IBA biological aspect of ancestor; IMP mutant phenotype; NAS non-traceable author statement

Genes annotated directly (5):
- arl-8 (ADP-ribosylation factor-like protein 8B): involved in, IBA
- cyy-1 (Cyclin-Y): involved in, NAS PMID:20510931
- klp-20 (Kinesin-like protein klp-20): involved in, IBA
- pct-1 (Cyclin-dependent kinase 17): involved in, NAS PMID:20510931
- unc-104 (Kinesin-like protein unc-104): involved in, IMP PMID:11245684; IMP PMID:15180830; IMP PMID:1710172

Complexes and other annotated entities (1):
- CyclinY-CDK17 complex: involved in, NAS PMID:20510931

Further genes annotated to more specific terms (7):
apd-3, cdk-5, cdka-1, dhc-1, syd-2, unc-116, unc-76
